Drugs and their targets in the Therapeutic Target Database (DSigDB)
Organism: Homo sapiens
Each line gives the genes, then the name.

inhibitor of MCHR1, HTR2B -> CHEMBL276393
inhibitor of MCHR1, HTR2B, KCNH2 -> CHEMBL216228
antagonist of MCHR1, ITGA4; drug s of MCHR1, ITGA4 -> CHEMBL2146615
inhibitor of MCL1 -> Sulfuretin
inhibitor of MCL1 -> Cephalochromin
inhibitor of MCL1 -> GNF-Pf-3955
inhibitor of MCL1 -> Altenusin
inhibitor of MCL1 -> Cytomel
inhibitor of MCL1 -> GNF-Pf-1591
inhibitor of MCL1, BCL2, BCL2L1 -> QEDIIRNIARHLAQVGDSMDR
inhibitor of MCL1, BCL2, BCL2L1 -> TW-37
multitarget of MCL1, BCL2L1, BCL2; inhibitor of MCL1, BCL2L1, BCL2; drug s of MCL1, BCL2L1, BCL2 -> isosorbide
inhibitor of MCL1, CACNA1B -> Poriol
inhibitor of MCL1, ESR1, ESR2 -> bithionol
inhibitor of MCL1, MPI -> 3H-Xanthen-3-one, 2,6,7-trihydroxy-9-methyl-
inhibitor of MCL1, MPI -> GNF-Pf-5134
inhibitor of MCL1, TYR -> rosmarinic acid
drug s of MDM2 -> Serdemetan
inhibitor of MDM2 -> NSC-66811
inhibitor of MDM2 -> PLSQETFSDLWKLLPEN-NH2
inhibitor of MDM2; drug s of MDM2 -> RG-7112
drug s of MDM2, ERBB4 -> RG7388
inhibitor of MET -> BMS-777607
inhibitor of MET -> CHEMBL540744
drug s of MET -> TAK-701
drug s of MET -> 1029712-80-8
inhibitor of MET -> CHEMBL556118
drug s of MET -> AMG-208
inhibitor of MET; drug s of MET -> Tivantinib
inhibitor of MET; drug s of MET -> 1001917-37-8
inhibitor of MET -> CHEMBL538932
drug s of MET -> EMD-1214063
inhibitor of MET; drug s of MET -> SGX-523
inhibitor of MET -> CHEMBL561256
drug s of MET -> LY2801653
multitarget of MET, KDR; inhibitor of MET, KDR; drug s of MET, KDR -> Foretinib
multitarget of MET, KDR; inhibitor of MET, KDR; drug s of MET, KDR -> Cabozantinib
multitarget of MET, KIT; inhibitor of MET, KIT; drug s of MET, KIT -> Amuvatinib
inhibitor of MET, MAP2K1 -> Antibiotic K 252a
drug s of MET, ROS1 -> Crizotinib
